# proton-transporting ATP synthase complex

Organism: Homo sapiens
Source: Gene Ontology annotations
Aspect: cellular component
Evidence codes: IBA biological aspect of ancestor; IDA direct assay; IEA electronic annotation; IMP mutant phenotype; ISS sequence or structural similarity; NAS non-traceable author statement; TAS traceable author statement

A proton-transporting two-sector ATPase complex that catalyzes the phosphorylation of ADP to ATP during oxidative phosphorylation. The complex comprises a membrane sector (F0) that carries out proton transport and a cytoplasmic compartment sector (F1) that catalyzes ATP synthesis by a rotational mechanism; the extramembrane sector (containing 3 a and 3 b subunits) is connected via the d-subunit to the membrane sector by several smaller subunits. Within this complex, the g and e subunits and the 9-12 c subunits rotate by consecutive 120 degree angles and perform parts of ATP synthesis. This movement is driven by the hydrogen ion electrochemical potential gradient.

Genes annotated directly (21):
- ATP5F1EP2 (ATP synthase F1 subunit epsilon pseudogene 2): part of, NAS PMID:26297831; IEA
- ATP5MC2 (ATP synthase membrane subunit c locus 2): part of, NAS PMID:26297831; IEA; IBA
- ATP5MGL (ATP synthase membrane subunit g like): part of, NAS PMID:26297831; IBA
- ATP5MJ (ATP synthase membrane subunit j): part of, NAS PMID:26297831; ISS; IBA
- ATP5PD (ATP synthase peripheral stalk subunit d): part of, IDA PMID:12110673; NAS PMID:26297831; IEA; IBA
- ATP5PF (ATP synthase peripheral stalk subunit F6): part of, IDA PMID:12110673; NAS PMID:26297831; IEA; IBA
- ATP5MC1 (ATP synthase membrane subunit c locus 1): part of, NAS PMID:26297831; IDA PMID:37244256; IEA; ISS; 1 more
- ATP5MG (ATP synthase membrane subunit g): part of, IDA PMID:12110673; NAS PMID:26297831; IBA
- ATP5MF (ATP synthase membrane subunit f): part of, NAS PMID:11959398; IDA PMID:12110673; NAS PMID:26297831; IBA
- ATP5F1A (ATP synthase F1 subunit alpha): part of, IDA PMID:12110673; IDA (part of endothelial cell of umbilical vein) PMID:21106936; NAS PMID:26297831; IDA PMID:37244256; 2 more
- ATP5F1C (ATP synthase F1 subunit gamma): part of, IDA PMID:12110673; NAS PMID:26297831; NAS PMID:8227057; IEA
- ATP5ME (ATP synthase membrane subunit e): part of, IDA PMID:12110673; NAS PMID:26297831; IBA; IEA
- ATP5PB (ATP synthase peripheral stalk-membrane subunit b): part of, IDA PMID:12110673; NAS PMID:26297831; IBA; IEA
- ATP5F1B (ATP synthase F1 subunit beta): part of, IDA PMID:12110673; IDA (part of endothelial cell of umbilical vein) PMID:21106936; NAS PMID:26297831; NAS PMID:2870059; 3 more
- ATP5MK (ATP synthase membrane subunit k): part of, NAS PMID:26297831; IMP PMID:29917077; ISS; IBA
- ATP5MC3 (ATP synthase membrane subunit c locus 3): part of, NAS PMID:26297831; IEA; IBA
- ATP5F1E (ATP synthase F1 subunit epsilon): part of, TAS PMID:10727396; IDA PMID:12110673; IMP PMID:20566710; NAS PMID:26297831; 1 more
- MT-ATP6 (mitochondrially encoded ATP synthase 6): part of, IDA PMID:12110673; NAS PMID:26297831; IDA PMID:37244256; IEA; 1 more
- MT-ATP8 (mitochondrially encoded ATP synthase 8): part of, IDA PMID:12110673; NAS PMID:26297831; IEA; IBA
- ATP5F1D (ATP synthase F1 subunit delta): part of, IDA PMID:12110673; NAS PMID:12539966; NAS PMID:1531933; NAS PMID:26297831; 3 more
- ATP5PO (ATP synthase peripheral stalk subunit OSCP): part of, IDA PMID:12110673; NAS PMID:26297831; NAS PMID:7490082; IEA

Identifier: GO:0045259
Synonyms: F1-F0 complex; hydrogen-translocating F-type ATPase complex; hydrogen-transporting ATP synthase complex
Parent terms: is a proton-transporting two-sector ATPase complex; is a cation channel complex; is a respiratory chain complex; is a catalytic complex
